Organism: Mus musculus
Source: MSigDB 2026.2.Mm, Mammalian Phenotype Ontology

Members (40):
- Prox1 (prospero homeobox 1)
- Hint2 (histidine triad nucleotide binding protein 2)
- Ghr (growth hormone receptor)
- Dnajb9 (DnaJ heat shock protein family (Hsp40) member B9)
- Sstr5 (somatostatin receptor 5)
- Thra (thyroid hormone receptor alpha)
- Fto (FTO alpha-ketoglutarate dependent dioxygenase)
- Mir375 (microRNA 375)
- Clic5 (chloride intracellular channel 5)
- Pcsk1 (proprotein convertase subtilisin/kexin type 1)
- Cacna1c (calcium channel, voltage-dependent, L type, alpha 1C subunit)
- Scg5 (secretogranin V)
- Ncoa3 (nuclear receptor coactivator 3)
- Slc2a2 (solute carrier family 2 (facilitated glucose transporter), member 2)
- Zbtb20 (zinc finger and BTB domain containing 20)
- Lepr (leptin receptor)
- Crebbp (CREB binding protein)
- Cacna1e (calcium channel, voltage-dependent, R type, alpha 1E subunit)
- Sec61a1 (SEC61 translocon subunit alpha 1)
- Pitpna (phosphatidylinositol transfer protein, alpha)
- Rims2 (regulating synaptic membrane exocytosis 2)
- Nqo1 (NAD(P)H dehydrogenase, quinone 1)
- Gcgr (glucagon receptor)
- Gpr68 (G protein-coupled receptor 68)
- Dbh (dopamine beta hydroxylase)
- Klf15 (Kruppel-like transcription factor 15)
- Brd2 (bromodomain containing 2)
- Ffar1 (free fatty acid receptor 1)
- Paupar (Pax6 upstream antisense RNA)
- Pcsk2 (proprotein convertase subtilisin/kexin type 2)
- Gnas (GNAS complex locus)
- Gper1 (G protein-coupled estrogen receptor 1)
- Chrm3 (cholinergic receptor, muscarinic 3, cardiac)
- Pdyn (prodynorphin)
- Onecut1 (one cut domain, family member 1)
- Gls2 (glutaminase 2 (liver, mitochondrial))
- Cacna1b (calcium channel, voltage-dependent, N type, alpha 1B subunit)
- G6pc3 (glucose 6 phosphatase, catalytic, 3)
- Dpp4 (dipeptidylpeptidase 4)
- Foxa1 (forkhead box A1)

Gene list: MP_ABNORMAL_CIRCULATING_GLUCAGON_LEVEL
anomaly in the blood concentration of the peptide hormone secreted by the alpha cells of the pancreas that normally plays an important role in regulation of blood glucose concentration, ketone metabolism, and several other biochemical and physiological processes
Exact source: MP:0002695
